Organism: Danio rerio
Source: Alliance of Genome Resources disease annotations
Evidence codes: IEA electronic annotation

Associated genes (1):
- col6a2 (collagen, type VI, alpha 2): implicated via orthology, IEA based on COL6A2 (Hsa)

Disease: Ullrich congenital muscular dystrophy 1B
An Ullrich congenital muscular dystrophy characterized by generalized muscle weakness and striking hypermobility of distal joints in conjunction with variable contractures of more proximal joints and normal intelligence that has material basis in homozygous, compound heterozygous, or heterozygous mutation in the COL6A2 gene on chromosome 21q22.
Identifier: DOID:0060942
Synonyms: UCMD1B
Parent terms: is a Ullrich congenital muscular dystrophy
